Organism: Rattus norvegicus
Source: Alliance of Genome Resources disease annotations
Evidence codes: IEA electronic annotation

Associated genes (1):
- Slc12a5 (solute carrier family 12 member 5): implicated via orthology, IEA based on SLC12A5 (Hsa)

Disease: developmental and epileptic encephalopathy 34
A developmental and epileptic encephalopathy characterized by infantile onset of refractory migrating focal seizures, developmental regression and severe global impairment that has material basis in homozygous or compound heterozygous mutation in the SLC12A5 gene on chromosome 20q12.
Identifier: DOID:0080460
Synonyms: DEE34; early infantile epileptic encephalopathy 34; EIEE34
Parent terms: is a early infantile epileptic encephalopathy; is a autosomal recessive disease; is a developmental and epileptic encephalopathy
